# HP_SECOND_TRIMESTER_ONSET

Organism: Homo sapiens
Source: MSigDB 2026.2.Hs, Human Phenotype Ontology

Second trimester onset. This term refers to a phenotypic feature that was first observed prior to birth during the second trimester, which comprises the range of gestational ages from 14 0/7 weeks to 27 6/7 (inclusive). []

Members (65):
- TSC2 (TSC complex subunit 2)
- NEXN (nexilin F-actin binding protein)
- THSD1 (thrombospondin type 1 domain containing 1)
- ZRSR2 (zinc finger CCCH-type, RNA binding motif and serine/arginine rich 2)
- NEK8 (NIMA related kinase 8)
- ACTA1 (actin alpha 1, skeletal muscle)
- SCN5A (sodium voltage-gated channel alpha subunit 5)
- TBXT (T-box transcription factor T)
- SNAPIN (SNAP associated protein)
- TBX5 (T-box transcription factor 5)
- NOS3 (nitric oxide synthase 3)
- SCN4A (sodium voltage-gated channel alpha subunit 4)
- BMPER (BMP binding endothelial regulator)
- SRPK3 (SRSF protein kinase 3)
- MDFIC (MyoD family inhibitor domain containing)
- TXNDC15 (thioredoxin domain containing 15)
- IARS1 (isoleucyl-tRNA synthetase 1)
- KCNK3 (potassium two pore domain channel subfamily K member 3)
- RAB34 (RAB34, member RAS oncogene family)
- MED16 (mediator complex subunit 16)
- EMILIN1 (elastin microfibril interfacer 1)
- BICD2 (BICD cargo adaptor 2)
- MYRF (myelin regulatory factor)
- COL2A1 (collagen type II alpha 1 chain)
- COASY (Coenzyme A synthase)
- LMOD1 (leiomodin 1)
- SIN3A (SIN3 transcription regulator family member A)
- L1CAM (L1 cell adhesion molecule)
- THOC2 (THO complex subunit 2)
- KMT2D (lysine methyltransferase 2D)
- B4GAT1 (beta-1,4-glucuronyltransferase 1)
- STRA6 (signaling receptor and transporter of retinol STRA6)
- ESAM (endothelial cell adhesion molecule)
- GRIP1 (glutamate receptor interacting protein 1)
- ZFPM2 (zinc finger protein, FOG family member 2)
- KIF14 (kinesin family member 14)
- SLC25A19 (solute carrier family 25 member 19)
- RMRP (RNA component of mitochondrial RNA processing endoribonuclease)
- NDUFB7 (NADH:ubiquinone oxidoreductase subunit B7)
- CREB3L1 (cAMP responsive element binding protein 3 like 1)
- EXOC3L2 (exocyst complex component 3 like 2)
- TCTN3 (tectonic family member 3)
- NUP88 (nucleoporin 88)
- ROBO1 (roundabout guidance receptor 1)
- CCDC88C (coiled-coil and HOOK domain protein 88C)
- FH (fumarate hydratase)
- DEPDC5 (DEP domain containing 5, GATOR1 subcomplex subunit)
- SC5D (sterol-C5-desaturase)
- ADGRG6 (adhesion G protein-coupled receptor G6)
- MKS1 (MKS transition zone complex subunit 1)
- DST (dystonin)
- ERCC5 (ERCC excision repair 5, endonuclease)
- PPIB (peptidylprolyl isomerase B)
- LDB3 (LIM domain binding 3)
- KDM6A (lysine demethylase 6A)
- TRIP11 (thyroid hormone receptor interactor 11)
- TBC1D32 (TBC1 domain family member 32)
- WT1 (WT1 transcription factor)
- IFNG (interferon gamma)
- GFRA1 (GDNF family receptor alpha 1)
- PLXND1 (plexin D1)
- FGFR3 (fibroblast growth factor receptor 3)
- FAAP100 (FA core complex associated protein 100)
- BRD4 (bromodomain containing 4)
- RECQL4 (RecQ like helicase 4)

Exact source: HP:0034198
